Gene set: Gold Compounds
Species: Homo sapiens
Database: Harmonizome dataset CTD Gene-Chemical Interactions
Link: http://ctdbase.org/detail.go?type=chem&acc=D017612
Set type: chemical
Association: gene-chemical associations by manual literature curation
Measurement: association by literature curation

Genes (7):
- BAX (BCL2 associated X, apoptosis regulator)
- BCL2 (BCL2 apoptosis regulator)
- TXNRD1 (thioredoxin reductase 1)
- CASP9 (caspase 9)
- TXNRD2 (thioredoxin reductase 2)
- EGFR (epidermal growth factor receptor)
- CASP3 (caspase 3)
